Module: plasma membrane, cell junction (M162.0)
Species: Homo sapiens
Database: Blood transcription modules (Li and others, 2014)

Genes (18):
CDH1, CLDN3, CLDN4, CLDN7, EHF, ELF3, EPCAM, ESRP1, GRHL2, LLGL2, MAL2, MYH14, PKP3, PRR15L, SPINT1, ST14, TJP3, TMC4
